Relations of Homo sapiens ARRDC2 in MSigDB transcription factor motif sets, through Pathway Commons

ARRDC2 has its expression controlled by SP1.